Set: Fibro-Osseous Lesion (MPATH:590)
Species: Mus musculus
Database: Enrichr library KOMP2 Mouse Phenotypes 2022
Set type: genes associated with a phenotype
Resource: https://www.mousephenotype.org/

Genes (11):
- B3galt6 (UDP-Gal:betaGal beta 1,3-galactosyltransferase, polypeptide 6)
- Hook3 (hook microtubule tethering protein 3)
- Ewsr1 (Ewing sarcoma breakpoint region 1)
- Prdm5 (PR domain containing 5)
- Plekhm1 (pleckstrin homology and RUN domain containing M1)
- Ap4e1 (adaptor-related protein complex AP-4, epsilon 1)
- Lpin2 (lipin 2)
- Chd2 (chromodomain helicase DNA binding protein 2)
- Prkab1 (protein kinase, AMP-activated, beta 1 non-catalytic subunit)
- Ttc28 (tetratricopeptide repeat domain 28)
- Gnl1 (guanine nucleotide binding protein-like 1)
